Organism: Xenopus tropicalis
Source: Alliance of Genome Resources disease annotations
Evidence codes: IEA electronic annotation

Associated genes (1):
- crbn (cereblon): implicated via orthology, IEA based on CRBN (Hsa)

Disease: autosomal recessive intellectual developmental disorder 2
An autosomal recessive intellectual developmental disorder that has material basis in homozygous mutation in the gene encoding cereblon (CRBN) on chromosome 3p26.
Identifier: DOID:0081178
Synonyms: CRBN-related condition; INTELLECTUAL DISABILITY, AUTOSOMAL RECESSIVE 2; Mental Retardation, Autosomal Recessive 2; mental retardation, autosomal recessive 2A; MRT2; MRT2A
Parent terms: is a autosomal recessive intellectual developmental disorder
